Organism: Gallus gallus
Source: Gene Ontology annotations
Aspect: biological process
Evidence codes: IBA biological aspect of ancestor; IEA electronic annotation; ISS sequence or structural similarity

Genes annotated directly (3):
- ARL1 (ADP ribosylation factor like GTPase 1): involved in, ISS
- N6AMT1 (N-6 adenine-specific DNA methyltransferase 1 (putative)): involved in, IEA
- AS3MT (arsenite methyltransferase): involved in, IBA; IEA

Genes annotated directly: involved in, IBA (4):
CYP1A2, CYP1A1, CYP1B1, CYP1C1

Further genes annotated to more specific terms (6):
- CYP2AC7 (cytochrome P450, family 2, subfamily AC, polypeptide 7)
- AKR7A2 (aldo-keto reductase family 7, member A2 (aflatoxin aldehyde reductase))
- CYP2AC2 (cytochrome P450, family 2, subfamily AC, polypeptide 2)
- CYP2W1 (cytochrome P450 family 2 subfamily W member 1)
- CYP2W2 (cytochrome P450, family 2, subfamily W, polypeptide 2)
- CYP2AC1 (cytochrome P450, family 2, subfamily AC, polypeptide 1)

GO term: toxin metabolic process
The chemical reactions and pathways involving a toxin, a poisonous compound (typically a protein) that is produced by cells or organisms and that can cause disease when introduced into the body or tissues of an organism.
Identifier: GO:0009404
Synonyms: toxin metabolism
Parent terms: is a secondary metabolic process
Child terms with annotated genes: toxin catabolic process (1); mycotoxin metabolic process (5)
